Gene list: mmab
Species: Homo sapiens
Database: Harmonizome dataset GeneRIF Biological Term Annotations
Description: methylmalonic aciduria (cobalamin deficiency) cblB type. This gene encodes a protein that catalyzes the final step in the conversion of vitamin B(12) into adenosylcobalamin (AdoCbl), a vitamin B12-containing coenzyme for methylmalonyl-CoA mutase. Mutations in the gene are the cause of vitamin B12-dependent methylmalonic aciduria linked to the cblB complementation group. Alternatively spliced transcript variants have been found. [provided by RefSeq, Apr 2011] (NCBI Entrez Gene Database, 326625)
Set type: biological term
Association: gene-biological term associations from literature-supported statements describing functions of genes
Measurement: association by literature curation

Genes (3):
- MMAB (metabolism of cobalamin associated B)
- MTRR (5-methyltetrahydrofolate-homocysteine methyltransferase reductase)
- MVK (mevalonate kinase)
